GRK5 (G protein-coupled receptor kinase 5)
Homo sapiens, KEA3, PhosD.All library

Content: substrates predicted by PhosD

Predicted substrates (304):
ABL1, ABL2, ABR, ACIN1, ADRB2, AKAP13, AKT1, AKT2, ALYREF, ANK2, ANKFY1, ANKRD2, APBB1, ARAF, ARHGEF1, ARHGEF11, ARHGEF12, ARHGEF17, ARHGEF28, ASAP1, ATM, ATR, AURKA, AURKB, AXIN1,
BAG3, BAIAP2L1, BARD1, BCAR1, BCR, BIN1, BMX, BTK, CAMK2A, CAMK2B, CAMK2D, CBLB, CCKBR, CD40LG, CDK1, CDK2, CDK5, CDK7, CDK8, CDK9, CDKN2A, CDKN2C, CHEK1, CHEK2, CHRM2,
CHUK, CILK1, CLK3, COPS2, COPS3, COPS4, CRK, CSK, CSNK1A1, CSNK1D, CSNK1E, CSNK2A1, CTTN, CXCR2, CXCR4, DAB2IP, DAPK1, DAPK3, DLG1, DLG3, DNAJC7, DNM2, DOCK4, ECT2, EGFR,
EHMT1, EHMT2, EIF2AK2, ELAVL1, ENAH, EPHA3, EPHA8, ERBB2, ERBB4, ETS1, ETS2, EWSR1, EZR, F2R, FASLG, FHL1, FKBP8, FYN, G3BP1, G3BP2, GAB1, GABPA, GIT1, GNA11, GNA12,
GNA13, GNA14, GNAI2, GNAI3, GNAS, GNAT2, GPATCH8, GPR37, GPS1, GRB2, GRK2, GRK5, GRK6, GSK3B, GTF2H1, GTF3C3, HECW1, HECW2, HIPK1, HIPK2, HIPK3, HLCS, HNRNPA1, HNRNPA2B1, HNRNPD,
HNRNPF, HNRNPH1, HNRNPH2, HNRNPM, IGF1R, IGF2BP1, IGF2BP3, IKBKB, IKBKE, INPP5D, INSR, INVS, IQGAP1, IRAK1, IRS4, ITCH, ITK, ITSN1, KANK1, KANK2, KDR, L3MBTL1, LASP1, LATS1, LONRF3,
LRPPRC, LRRK2, LTA, LYN, MAGI3, MAP2K5, MAP3K1, MAP3K3, MAP3K5, MAP3K7, MAP4K4, MAPK1, MAPK10, MAPK11, MAPK14, MAPK3, MAPK7, MAPK8, MAPK8IP2, MAPK9, MAPKAPK2, MAPKAPK5, MTHFSD, MTOR, MYH9,
MYLK2, NAPA, NCK1, NEBL, NEDD4, NEDD9, NFKBIA, NLK, NOTCH4, NUAK1, NUCLEOLIN, NUMB, OPRM1, OXTR, PABPC1, PABPC4, PACSIN3, PAK1, PBK, PDIK1L, PDLIM7, PHKG2, PIK3R1, PIM1, PIN1,
PINX1, PLCG1, PLEKHJ1, PLK1, PLK3, PPARGC1A, PPFIBP1, PPP1R13L, PPP5C, PRAM1, PRKACA, PRKCA, PRKCB, PRKCD, PRKCE, PRKD1, PRKDC, PSMD10, PTK2, PTK2B, PTPN21, PXN, RAD23A, RANBP2, RASGRF1,
RAVER1, RBMS1, REL, RGS10, RGS17, RGS20, RGS5, RGS8, RGS9, RHO, RIPK1, RIPK2, RPL23A, RPS24, RUNX2, RYK, S1PR4, S1PR5, SAFB, SAFB2, SBK1, SETD2, SF3B6, SH3KBP1, SLIRP,
SMURF1, SMYD2, SOCS1, SPTAN1, SPTBN1, SRC, SRP72, SRPK1, SRSF1, SSTR3, ST13, STAT1, STAT3, STAT4, STAT5A, STAT6, STK11, STK38, STK4, STUB1, SUPT6H, TACR1, TARDBP, TBC1D4, TBK1,
TBXA2R, TEC, TES, TNF, TNK2, TOMM70, TP53, TP53BP2, TP53RK, TP63, TP73, TRIP10, TRIP6, TRRAP, TSHR, TTK, TTN, U2SURP, VASP, VAV1, VAV2, VAV3, VRK1, VRK2, WAS,
WASL, WNK1, WWOX, ZDHHC17
